Organism: Schizosaccharomyces pombe
Source: PomBase single-locus phenotype annotations

Genes whose perturbation gives this phenotype (4):
- ani1 (FKBP-type peptidyl-prolyl cis-trans isomerase): ani1delta (deletion, Chromatin immunoprecipitation experiment) PMID:36423630
- chp2 (heterochromatin (HP1) family chromodomain protein Chp2): chp2-W199A (amino_acid_mutation, Not assayed or wild type, reporter gene assay) PMID:30110338
- dhp1 (5'-3' exoribonuclease Dhp1): dhp1+ (wild_type, Knockdown, transcript expression level) PMID:31615333
- mcm4 (MCM DNA helicase complex subunit Mcm4): mcm4-DA (amino_acid_mutation, Not assayed or wild type, microscopy) PMID:11973289; mcm4-KA (amino_acid_mutation, Not assayed or wild type, microscopy) PMID:11973289

Further genes annotated to more specific terms (207):
ani2, php2, rec11, dbl1, sep1, dcr1, pmt3, rps2201, top1, rad51, nuc1, dna2, spt5, cdc2, nse5, tra1, plo1, pcn1, rad21, cdc10, hht3, cdk9, brc1, csm1, cdc20,
scm3, cdc23, fim1, csk1, rad1, lsc1, tfs1, trr1, res2, ppn1, pho1, ies6, prf1, hht2, pol1, sim4, ers1, raf1, SPOM_SPAC9G1.08C, ssb1, arp5, nc-pho1, rif1, chp1, spt6,
sen1, rad3, lsk1, cds1, cut8, mit1, ams2, tor1, orc1, dpb3, rhp18, leo1, msc1, fft3, mbx1, mis6, hsk1, pds5, mid1, dpb2, sfc3, dbp7, sgo1, chk1, wpl1,
swi3, raf2, rad26, clp1, mis16, swi1, mdb1, cwf10, orc5, dbp2, set2, prp10, hip1, clr3, oca2, hos2, iec3, rad17, rep2, mmi1, swi6, lsd1, epe1, bub1, cdc18,
mrc1, fkh2, sir2, hrk1, atf1, cut3, mus81, seb1, ago1, ies4, set3, cnd2, rad9, sld3, SPOM_SPCTRNAARG.10, pku70, clr4, pir2, rad4, cdc13, gcn5, clr1, clr6, cbf11, ckb1,
lem2, rhp6, ssu72, bir1, cnp1, hht1, cbp1, nbs1, cdt1, arp8, dis2, mis15, rdp1, cdc24, php5, mcl1, dis3, crb2, gad8, ncRNA.1343, abo1, teb1, mat2-Pi, acr1, lid2,
yox1, pob3, eri1, oxs1, set1, mre11, ark1, ctp1, clr2, mga2, ies2, taz1, tor2, nrm1, mms19, dbl2, res1, nts1, mis19, sds21, moc3, snf21, cbf12, ssl3, mto1,
cul4, ccp1, rap1, hrp1, mcb1, mis18, sfh1, rpb1, rps2202, mis4, iec1, smc6, cha4, swd22, nht1, mat1-Mi, php3, rnh1, rik1, orc2, hus1, tas3, htb1, hst4, pht1,
mcs6, spt16, nse2, drc1, rad50, snf22, nse1

Phenotype: abnormal protein localization to chromatin
A cell phenotype in which the localization of a protein to chromatin is abnormal.
Identifier: FYPO:0001679
Synonyms: abnormal protein localisation to chromatin
Parent terms: is a abnormal protein localization
Child terms with annotated genes: abnormal protein localization to chromatin during vegetative growth (198); abolished protein localization to chromatin (53); decreased protein localization to chromatin at RNA polymerase II-regulated genes during nitrogen starvation (2); decreased protein localization to chromatin (140); abnormal protein localization to pericentric heterochromatin (25)
